Organism: Bos taurus
Source: Gene Ontology annotations
Aspect: biological process
Evidence codes: IEA electronic annotation

Genes annotated directly: involved in, IEA (4):
- INO80 (INO80 complex ATPase subunit)
- ATAD5 (ATPase family AAA domain containing 5)
- KMT5B (lysine methyltransferase 5B)
- KMT5C (lysine methyltransferase 5C)

Further genes annotated to more specific terms (126):
- RNF168 (ring finger protein 168)
- DHX9 (DExH-box helicase 9)
- WHR1 (winged helix repair factor 1)
- WDR48 (WD repeat domain 48)
- TP53BP1 (tumor protein p53 binding protein 1)
- SSBP1 (single stranded DNA binding protein 1)
- ERCC8 (ERCC excision repair 8, CSA ubiquitin ligase complex subunit)
- DBF4B (DBF4 zinc finger B)
- HGF (hepatocyte growth factor)
- TIGAR (TP53 induced glycolysis regulatory phosphatase)
- SMOC2 (SPARC related modular calcium binding 2)
- BABAM1 (BRISC and BRCA1 A complex member 1)
- DBF4 (DBF4 zinc finger)
- EREG (epiregulin)
- PCNA (proliferating cell nuclear antigen)
- PRDM9 (PR domain containing 9)
- BRCC3 (BRCA1/BRCA2-containing complex subunit 3)
- TMEM161A (transmembrane protein 161A)
- BRPF3 (bromodomain and PHD finger containing 3)
- ENDOG (endonuclease G)
- ACTB (actin beta)
- CCDC117 (coiled-coil domain containing 117)
- TFRC (transferrin receptor)
- CHTF8 (chromosome transmission fidelity factor 8)
- MAD2L2 (mitotic arrest deficient 2 like 2)
- PNKP (polynucleotide kinase 3'-phosphatase)
- ATM (ATM serine/threonine kinase)
- TFPT (TCF3 fusion partner)
- IL4 (interleukin 4)
- PMS2 (PMS1 homolog 2, mismatch repair system component)
- ABRAXAS1 (abraxas 1, BRCA1 A complex subunit)
- SLF2 (SMC5-SMC6 complex localization factor 2)
- BABAM2 (BRISC and BRCA1 A complex member 2)
- RUVBL2 (RuvB like AAA ATPase 2)
- E2F8 (E2F transcription factor 8)
- A0AAA9SSU7
- UIMC1 (ubiquitin interaction motif containing 1)
- IL6 (interleukin 6)
- SLF1 (SMC5-SMC6 complex localization factor 1)
- TNKS (tankyrase)
- PDGFRB (platelet derived growth factor receptor beta)
- RTEL1 (regulator of telomere elongation helicase 1)
- RAD51AP1 (RAD51 associated protein 1)
- RNF126 (ring finger protein 126)
- MRGBP (MRG domain binding protein)
- FUS (FUS RNA binding protein)
- PML (PML nuclear body scaffold)
- PTGES3 (prostaglandin E synthase 3)
- MRNIP (MRN complex interacting protein)
- FOXM1 (forkhead box M1)
- MBTD1 (mbt domain containing 1)
- HNRNPA1 (heterogeneous nuclear ribonucleoprotein A1)
- PRKCD (protein kinase C delta)
- CTC1 (CST telomere replication complex component 1)
- SHLD1 (shieldin complex subunit 1)
- NPAS2 (neuronal PAS domain protein 2)
- VPS72 (vacuolar protein sorting 72 homolog)
- DHX36 (DEAH-box helicase 36)
- HELQ (helicase, POLQ like)
- SKP2 (S-phase kinase associated protein 2)
- SIRT1 (sirtuin 1)
- AGER (advanced glycosylation end-product specific receptor)
- CEBPG (CCAAT enhancer binding protein gamma)
- HDAC10 (histone deacetylase 10)
- FAM168A (family with sequence similarity 168 member A)
- INO80C (INO80 complex subunit C)
- FGFR4 (fibroblast growth factor receptor 4)
- PARP1 (poly(ADP-ribose) polymerase 1)
- E2F7 (E2F transcription factor 7)
- EYA4 (EYA transcriptional coactivator and phosphatase 4)
- G3X834
- WRN (WRN RecQ like helicase)
- RUVBL1 (RuvB like AAA ATPase 1)
- PRKD2 (protein kinase D2)
- FGF10 (fibroblast growth factor 10)
- BRCA1 (BRCA1 DNA repair associated)
- TGFB1 (transforming growth factor beta 1)
- WRAP53 (WD repeat containing antisense to TP53)
- ZCWPW1 (zinc finger CW-type and PWWP domain containing 1)
- RNF8 (ring finger protein 8)
- SIRT6 (sirtuin 6)
- ING3 (inhibitor of growth family member 3)
- PIAS4 (protein inhibitor of activated STAT 4)
- CYREN (cell cycle regulator of NHEJ)
- DYRK1A (dual specificity tyrosine phosphorylation regulated kinase 1A)
- FAF1 (Fas associated factor 1)
- TERF2 (telomeric repeat binding factor 2)
- ACTL6A (actin like 6A)
- HMCES (5-hydroxymethylcytosine binding, ES cell specific)
- BAZ1A (bromodomain adjacent to zinc finger domain 1A)
- CREBBP (CREB binding protein)
- DNA2 (DNA replication helicase/nuclease 2)
- FGF2 (fibroblast growth factor 2)
- EYA3 (EYA transcriptional coactivator and phosphatase 3)
- TNKS2 (tankyrase 2)
- NBN (nibrin)
- RAD50 (RAD50 double strand break repair protein)
- MSH2 (mutS homolog 2)
- ACTR2 (actin related protein 2)
- WAS (WASP actin nucleation promoting factor)
- TNFSF13 (TNF superfamily member 13)
- CDT1 (chromatin licensing and DNA replication factor 1)
- ATRX (ATRX chromatin remodeler)
- HDGFL2 (HDGF like 2)
- ERCC6 (ERCC excision repair 6, chromatin remodeling factor)
- PRKCG (protein kinase C gamma)
- ERCC1 (ERCC excision repair 1, endonuclease non-catalytic subunit)
- OOEP (oocyte expressed protein)
- EYA2 (EYA transcriptional coactivator and phosphatase 2)
- KAT5 (lysine acetyltransferase 5)
- EGFR (epidermal growth factor receptor)
- GNL3 (G protein nucleolar 3)
- SPIRE1 (spire type actin nucleation factor 1)
- POT1 (protection of telomeres 1)
- YEATS4 (YEATS domain containing 4)
- NFRKB (nuclear factor related to kappaB binding protein)
- TIMELESS (timeless circadian regulator)
- RFC3 (replication factor C subunit 3)
- UCHL3 (ubiquitin C-terminal hydrolase L3)
- SMARCA5 (SWI/SNF related, matrix associated, actin dependent regulator of chromatin, subfamily a, member 5)
- RIF1 (replication timing regulatory factor 1)
- SPIRE2 (spire type actin nucleation factor 2)
- RFC2 (replication factor C subunit 2)
- YY1 (YY1 transcription factor)
- TRIM28 (tripartite motif containing 28)
- SLX4 (SLX4 structure-specific endonuclease subunit)

GO term: positive regulation of DNA metabolic process
Any process that activates or increases the frequency, rate or extent of the chemical reactions and pathways involving DNA.
Identifier: GO:0051054
Synonyms: positive regulation of DNA metabolism; up regulation of DNA metabolic process; up-regulation of DNA metabolic process; upregulation of DNA metabolic process
Parent terms: is a positive regulation of macromolecule metabolic process; is a regulation of DNA metabolic process
Regulates: positively regulates DNA metabolic process
Child terms with annotated genes: positive regulation of telomere maintenance (24); positive regulation of DNA repair (78); positive regulation of DNA replication (20); positive regulation of DNA recombination (46); positive regulation of DNA strand elongation (1); positive regulation of strand invasion (1); positive regulation of mitochondrial DNA metabolic process (2); positive regulation of DNA catabolic process (1); positive regulation of DNA biosynthetic process (12)
